Organism: Homo sapiens
Source: ChEA3 tissue library, retina
Content: genes co-expressed with the factor in samples of this tissue

Co-expressed genes (300):
BBLN, DPP7, PTDSS2, ZFPL1, NUDT22, SMIM1, DNAJC4, ACADS, MIB2, FBXO6, HSD17B14, KRABD3, GSTP1, EIF4EBP3, NFKBIL1, SSNA1, PAOX, DCPS, GPAA1, TMEM150A, AKR7A2, B3GAT3, PLCD3, KLHL21, CLDN3,
ESPNL, PHPT1, ZNF408, YIF1A, NUDT14, TSPAN10, SHARPIN, LRRC56, CACFD1, TEX264, RGS14, ALDH4A1, MGMT, WDR24, B4GALT7, TMEM115, GDF1, ECHDC3, BAIAP2, CYSTM1, TSC22D4, GPR137, AGTRAP, SPATA20, TMUB1,
LMF1, ABHD14B, SLC4A2, MON1A, ZC3H3, SPNS1, SPAG4, ACAD10, GAA, ULK1, SCAP, B3GALT6, PEX11G, AMIGO3, NHERF1, LGALS3BP, GPSM1, SPNS2, IRF9, ANAPC2, METRNL, TOM1, ATG2A, RAPSN, HDAC11,
CHID1, ZNF444P1, TM7SF2, FIS1, SLC33A2, AQP11, UBXN6, LRRC61, HS1BP3, IL17RC, FUOM, RNH1, FCGRT, DGAT1, PLCD1, NINJ1, TPRN, MYG1, SHISA5, AMPD2, VEGFB, SSH3, EEFSEC, DGCR6L, IGFALS,
RPS28, RPRM, HIGD2A, GAMT, CYB561D2, RABGGTA, NPAS1, INTS5, WDR81, DEAF1, CCDC74A, NLRX1, CCDC106, SYNGR2, RPS6KB2, P4HTM, SPNS3, TMEM129, ALG12, TZMP1, TRIM47, SCYL1, OPLAH, LMAN2, TMEM179B,
ALDH3B1, ALKBH4, TMEM141, PGAP6, PDK2, TNFRSF14, MAN2B1, BSG, REPIN1, IRF5, NUCB1, SMPD2, SF3B5, LSR, ITGB4, TMEM205, FKBP2, FAM53B, HYAL3, LCN12, CRB3, GHDC, CTDSP1, NCKAP5L, C1orf56,
RENBP, ZFTRAF1, IDUA, ZNF672, SGSH, FAM234A, RARRES2, LAMB2, EEIG1, VPS18, SNTA1, ACY1, ZBTB47, CHCHD6, PAK4, CERS1, GLIS2, ISOC2, CNPY3, HEXIM2, JMJD8, RTKN, TMEM151A, DIPK1B, GBGT1,
BRF1, ABCA2, SLC2A8, ALG3, TMEM120A, ST3GAL4, NELFA, VPS51, ZMYND15, MYO7A, RHBDD3, TM9SF1, FAAP20, POLL, CCDC71, TMEM219, ZDHHC1, PLXNB3, SCARB1, IL17RE, GALK1, HACL2, SNAP47, COPE, ABCD1,
DHRS3, SLC29A4, UCK1, TMEM139, SARDH, ERF, NMB, PSKH1, GRN, ENDOG, SEMA3B, CYP27A1, CYP2W1, SCT, BAD, GTF2IRD1, GSX2, ARSA, GLMP, MRPS2, SELENOM, PHYHD1, MYRF, LRCOL1, SIL1,
RNF208, UNC13D, PIP5K1C, CIC, ASPSCR1, PGAM2, NAGLU, TMEM240, SLC16A8, DOK7, ASB6, EPS8L2, B4GALT3, NCOR2, EPHX1, ADAMTSL4, TREX1, ATP13A1, MRPS18A, LYPLA2, WFS1, TMEM109, LIPE, ABHD14A-ACY1, ZNF358,
EMC9, ARAP1, HYAL2, C17orf107, H2AC25, MXD4, TRAPPC6A, MROH1, PEMT, STX8P1, PCSK4, NADK, KCNQ4, ABHD4, HDHD3, RILP, LARGE2, SCAMP3, ALDOA, DOLK, SLC67A1, SCAMP4, FGFRL1, TADA3, XXBAC-BPG181B23.6,
ZNF296, SDF4, INHA, STX5, MED16, GPR143, SLC35E4, LRRN2, COL9A3, AGBL5, PFKL, CUTA, POMGNT2, TRPC4, GAK, LAMTOR4, STARD10, MMS19, RNF31, ZDHHC4, ADAD2, PUF60, COL18A1, PYCARD, BIRC7

Transcription factor: IRF7 (interferon regulatory factor 7)
